Organism: Homo sapiens
Source: DSigDB
Evidence: approved drug, PubChem bioassay activity

Targets (2):
- ESR1 (estrogen receptor 1): Potency 48.5577 uM
- SLC12A5 (solute carrier family 12 member 5)

Compound: Diatrizoate sodium
